Organism: Homo sapiens
Source: DisGeNET, all sources
Class: Neoplastic Process

Score 0.3 or more (2):
COL1A1 PDGFB

Score 0.1 to 0.3 (1):
CD34

Score below 0.1, mostly text-mined (75):
- PDGFRB (platelet derived growth factor receptor beta)
- TP53 (tumor protein p53)
- EGFR (epidermal growth factor receptor)
- ESR1 (estrogen receptor 1)
- PTK2B (protein tyrosine kinase 2 beta)
- KIT (KIT proto-oncogene, receptor tyrosine kinase)
- MKI67 (marker of proliferation Ki-67)
- PDGFRA (platelet derived growth factor receptor alpha)
- VIM (vimentin)
- MIB1 (MIB E3 ubiquitin protein ligase 1)
- PDGFD (platelet derived growth factor D)
- ACTB (actin beta)
- ADA (adenosine deaminase)
- AKT1 (AKT serine/threonine kinase 1)
- AR (androgen receptor)
- CCND1 (cyclin D1)
- CD38 (CD38 molecule)
- CDK4 (cyclin dependent kinase 4)
- CDKN2A (cyclin dependent kinase inhibitor 2A)
- COL6A3 (collagen type VI alpha 3 chain)
- VCAN (versican)
- CTAG1B (cancer/testis antigen 1B)
- CCN2 (cellular communication network factor 2)
- CTNNB1 (catenin beta 1)
- DES (desmin)
- EIF4EBP1 (eukaryotic translation initiation factor 4E binding protein 1)
- ERCC2 (ERCC excision repair 2, TFIIH core complex helicase subunit)
- ERCC5 (ERCC excision repair 5, endonuclease)
- ERG (ETS transcription factor ERG)
- ETV6 (ETS variant transcription factor 6)
- F13A1 (coagulation factor XIII A chain)
- MTOR (mechanistic target of rapamycin kinase)
- GPR4 (G protein-coupled receptor 4)
- HTC2 (hypertrichosis 2 (generalized, congenital))
- INSR (insulin receptor)
- MDM2 (MDM2 proto-oncogene)
- MME (membrane metalloendopeptidase)
- MMP11 (matrix metallopeptidase 11)
- MSH2 (mutS homolog 2)
- NTRK1 (neurotrophic receptor tyrosine kinase 1)
- NTRK3 (neurotrophic receptor tyrosine kinase 3)
- OMD (osteomodulin)
- PGR (progesterone receptor)
- PRKCA (protein kinase C alpha)
- PTEN (phosphatase and tensin homolog)
- S100A1 (S100 calcium binding protein A1)
- S100B (S100 calcium binding protein B)
- SNAI1 (snail family transcriptional repressor 1)
- STAT3 (signal transducer and activator of transcription 3)
- STAT5A (signal transducer and activator of transcription 5A)
- TFE3 (transcription factor binding to IGHM enhancer 3)
- TGFB1 (transforming growth factor beta 1)
- TGFBR2 (transforming growth factor beta receptor 2)
- TLE1 (TLE family member 1, transcriptional corepressor)
- TP73 (tumor protein p73)
- FZD4 (frizzled class receptor 4)
- GPR65 (G protein-coupled receptor 65)
- USP6 (ubiquitin specific peptidase 6)
- POSTN (periostin)
- NES (nestin)
- LPAR3 (lysophosphatidic acid receptor 3)
- CD274 (CD274 molecule)
- MAP3K7CL (MAP3K7 C-terminal like)
- LGR6 (leucine rich repeat containing G protein-coupled receptor 6)
- MRGPRX3 (MAS related GPR family member X3)
- MRGPRX4 (MAS related GPR family member X4)
- GPR151 (G protein-coupled receptor 151)
- OXER1 (oxoeicosanoid receptor 1)
- GPRC6A (G protein-coupled receptor class C group 6 member A)
- CTAG1A (cancer/testis antigen 1A)
- MRGPRX1 (MAS related GPR family member X1)
- MIR205 (microRNA 205)
- VN1R17P (vomeronasal 1 receptor 17 pseudogene)
- GPR166P (G protein-coupled receptor 166, pseudogene)
- H3P10 (H3 histone pseudogene 10)

Disease: Dermatofibrosarcoma Protuberans
UMLS: C0392784
